# PMC5749411 F4

Organism: Homo sapiens
Source: Enrichr library PFOCR Pathways 2023
Set type: genes read from a pathway figure of a published paper
Resource: https://pfocr.wikipathways.org/

Genes (18):
AIP ATM BAD BAX BID C2 CASP12 CASP3 CASP6 CASP7 CASP9 ENDOG FADD FAS MYD88 TRA TRADD TRAF2

Study: PMC5749411
